# Reis-Bucklers corneal dystrophy

Organism: Homo sapiens
Source: Rat Genome Database disease ontology annotations
Evidence codes: EXP inferred from experiment; IAGP association of genotype and phenotype

An epithelial-stromal TGFBI dystrophy that is characterized by recurrent erosions and irregular geographic opacification located in the cornea, proteinaceous deposits in the anterior stroma and subepithelium, and progressive early vision loss, and has material basis in heterozygous mutation of transforming growth factor beta-induced gene located in chromosome 5q31.1, which encodes keratoepithelin. Abnormalities lead to increased protein deposition and disruption especially of Bowman's membrane of the cornea.

Genes annotated directly (1):
- TGFBI (transforming growth factor beta induced): EXP from CTD; IAGP from ClinVar; IAGP from OMIM; 2 more

Identifier: DOID:0060453
Synonyms: anterior limiting membrane dystrophy type I; CDB1; CDRB; corneal dystrophy of Bowman layer, type 1; corneal dystrophy of Bowman layer, type I; corneal dystrophy, Reis-Bucklers type
Parent terms: is a epithelial-stromal TGFBI dystrophy
